COX19 (Homo sapiens): relations recorded in curated interaction databases

COX19 interacts with AIFM1 (IntAct/BioGRID) [PMID 29568061]; COQ9 (BioGRID) [PMID 27499296]; COX11 (BioGRID) [PMID 33961781]; PARL (IntAct/BioGRID) [PMID 31617661]; SCO1 (IntAct/BioGRID) [PMID 29568061]; SFXN1 (IntAct/BioGRID) [PMID 29568061, 34079125]; ZRANB1 (BioGRID) [PMID 35944360].